AHR (human)
Homo sapiens, Enrichr library TRANSFAC and JASPAR PWMs

Set type: genes with a predicted binding motif of a transcription factor near the promoter
Resource: http://jaspar.genereg.net/html/DOWNLOAD/

Genes (1390):
ARFGAP1, HRAS, AGXT, POLL, RUFY1, CIB4, CLCF1, DDX46, KAZN, MAGEA4, EIF2A, RPS10, HIF3A, DSEL, NHP2, PLG, BCAP29, SFMBT2, GSK3B, SMNDC1, SLC38A9, PKIB, DNAJB6, SEMA3C, MIS12,
ZBTB46, LOC150786, C1orf21, STON1-GTF2A1L, TSC22D4, SEPTIN3, GCOM1, PPP1R13B, SEC14L1, PRMT2, TESK2, MIX23, LYPLAL1, TGFBI, ALDH3A1, SLC41A3, HSP90AA1, TINAGL1, FAM156A, ZFTRAF1, MAPK14, TUBB8, PIK3R3, LHX2, DIAPH1,
SGK2, LHX3, TRAPPC2L, ST3GAL5, PDHX, SLIT3, IL1RAPL2, PSMB1, NXT1, GPR158, MXD1, SECISBP2L, SLC2A11, TNNC1, COL25A1, INKA2, PGBD4, GARIN1B, SLC25A22, DSTN, TFAM, AGL, HIBADH, MNX1, BLNK,
CYC1, OR2H2, SAP30, PAK5, URI1, ALPK1, MRTFB, EDNRA, ALKBH1, SLC30A5, MAPKBP1, SERP1, TM4SF19, DOHH, CEACAM8, SET, ZSCAN10, SEPTIN9, PCSK4, VSX1, CTAG2, SPTBN4, GREM1, ADGRG1, ITPR1,
CCDC154, RAB24, WDR45, ALPL, ZNF445, SERINC1, NHLRC4, STXBP2, TRIM71, TARS2, MYOD1, LOC100132288, SCARF2, ANGEL1, TTK, APBB1, RPL10A, SLCO2B1, LAMP2, FABP5, CLCNKA, SKA2, TEKTIP1, NISCH, EGR2,
CCDC107, CACFD1, MRFAP1, S100B, CAP1, TMEM50B, IKZF5, SYNGR1, MTRNR2L3, CCDC71, SYNJ2, KPNB1, TSPAN10, CPTP, ABITRAM, PACRGL, PORCN, DGKZ, PRXL2B, MRPS9, S100PBP, TNXB, FAM76A, SMAD7, POU3F2,
POLD1, POLR2L, TTC39B, PLIN1, TMCC1, NATD1, ZNF354B, PHLDA1, PCYT1B, TMEM183A, NRARP, CCNYL1, SRSF1, LOC402160, PPFIA3, KCND3, MRPL23, RPL34, ANKMY1, PHLDB2, FICD, SMARCD3, EPS8, MINAR1, ATP7B,
BCL9, MYOCD, SCN4A, SLC12A7, TAF1C, TRIM39-RPP21, SCAF8, MMRN2, RNF32, RBMY1J, NIT2, LIPC, ZNF497, ANAPC16, USH1G, METAP2, SLC16A14, BEX2, VASH2, SNTA1, OASL, FBF1, DHRS4L2, ACHE, CCDC92,
TECPR2, BACH1, ANGPTL4, ZNF440, PLPP3, ADGRF3, FBXL13, CCND3, NOL12, UBAP2, NXF3, GPATCH3, STK24, ACADSB, LIG1, ITGB3, ENO2, HNRNPUL2, GFER, GFOD1, SPIRE1, EOLA1, DYDC1, NUBP2, FMC1,
FARP1, GNB3, LRTM3, PUS10, PRKAG3, CCDC32, PTK2B, LSR, BCCIP, CRX, LRRC3B, RUNX1T1, CCDC136, CEND1, GJC1, RNFT1, LOC100287482, NT5C2, MRPL40, GRPEL1, SGPL1, TBP, GNE, HIRA, SPTAN1,
IDH3A, TRIP13, SPRY1, NELL1, SLC22A17, SYCE3, POLA1, ALDH1L1, MTCL2, SLC66A2, ERMAP, MRPS17, CLDN15, APLNR, PIGN, F13B, HDAC3, KCNK9, PLGLB2, SMC1B, VPS35, TNNI2, DCDC2, MYL9, TTLL2,
PHB1, DENR, EPHA6, SYNJ1, CD46, GCC2, YPEL1, SCAMP5, PEG3, DAGLA, LTBP1, TOMM40, NKX2-1, ZNF43, TAF1A, MTHFSD, HOXA1, ABCC8, ARHGAP45, MCC, KLHL33, PRR22, BRPF1, NECAB3, TRPV3,
ZMYM4, SIGLEC9, GTPBP4, UHRF1, CYTL1, DGAT2, TIPRL, ALG12, MANBA, VN1R10P, BAG4, ZNF782, USF2, DNAJA4, TXNDC17, FZD3, WASF1, MX1, JCHAIN, PDIA3, FUT1, ZNF695, COL7A1, CNTNAP2, CT83,
HOXB6, CTC1, MGAT4B, FAM110C, BHLHE41, ELAVL3, ASPSCR1, HOXA4, CCP110, CDK17, DHX8, NEDD4L, GBX2, SRP19, METTL26, PHF20, ACVR1C, PWP2, ADAMTSL2, MYO9B, DIXDC1, TPSAB1, CFAP97D1, NOL4, EPN1,
RHOXF1, SLC25A26, RPL14, COX4I2, ABCF3, INPPL1, GLUD1, ADAT3, SPHK2, LSM14A, IGSF3, SPG11, CYB561, NCBP2, MAMSTR, TTLL6, ACCS, PDHA1, ISCA1, ITPKB, HK1, SMARCC1, DEFB4A, MAB21L4, ZNF462,
FCN2, ATN1, ZBTB5, CELA2A, KIAA1671, KREMEN1, RBMY1A1, UBE2D4, CD8B, GDE1, ATAD3A, SLC6A8, HHLA2, CCDC185, INPP5K, MYL1, XTBD1, RNASE1, SEMA6D, MAP7D2, GSDMC, ANKRD50, TSPEAR, LARP7, LRRC56,
IL1R2, TMEM50A, SULT1A2, PRPH, SORCS3, ZNF790, PCDH1, CRELD2, MTA2, ARHGEF11, SLC27A6, ZNF582, PRELID1, KLHL25, NEUROG1, P3H3, ZFP28, HMGCR, RABGAP1, TMEM185A, ZDBF2, LCE3C, SLC15A4, MARF1, S100A16,
RFXANK, AK5, LSP1, GPR35, GPBP1, SLC25A40, PSMG2, MGAT3, PLPP7, CCDC88C, HTATSF1, ITGB2, MEF2B, POU2AF3, ADAM15, GPR55, CCT8L2, SVBP, H1-10, CHRM1, CELA2B, TTC9C, MAMLD1, TMEM92, DCAF8L1,
SF3B2, ZNF302, ZMYND10, DENND3, PARD3, STXBP5, SLC39A11, TRIM14, CHAT, ZGPAT, ZNF503, KIAA1191, TNFAIP8, BUB3, EMX1, UROD, UBE2Q1, AKT1, HCFC1, KHK, APBA1, KLK13, CPXM1, WRNIP1, FAM149B1,
SHARPIN, RPN1, ERMARD, MSL2, TFAP4, SLC26A8, CIMIP4, SIVA1, GPX1, HIPK3, NADK, DOK1, CLU, DPCD, IFI27, SV2C, GABARAPL1, PAX2, TLX2, MAPKAPK5, DDIT4, STAU1, TAB3, PAWR, PTPRT,
BBOX1, RIGI, SMG9, GIN1, TUBGCP2, IGF2R, ZNF667, PDIA5, GMPPB, BBIP1, PANK3, FAM20A, TBC1D5, RDH10, ACAT2, ZBTB47, ROGDI, NUP62, SLC26A9, ARSF, UQCRC2, CARHSP1, DDX24, GNAS, SEMA7A,
BCL2L11, PAIP2, SBNO2, HYAL3, LRIG3, GADD45A, AGBL5, USP21, SP8, CD151, ERLIN1, HPRT1, ACTL10, LARP4B, DHCR7, TMEM62, NDRG2, RAB6C, CYP4F3, KIF19, RGCC, ALDH4A1, MAML1, TNFRSF10A, RALYL,
BPIFB1, FGF4, TERF1, GOLGA2, SLC9A6, NBEAL2, RET, POLR2F, NPY1R, MYC, USP9X, CAMK2B, MYOT, F8, PLAAT3, CRYAA, C1QTNF1, CEP43, ACBD6, CEP20, SPI1, LDB1, PSRC1, ZFAT, RORC,
SYT9, CBFB, NDUFS6, PHACTR3, GPR26, CAPN3, RPL13, TRAPPC6A, PPP2CA, ARFGEF1, FOXL1, RASSF8, ATG2A, KLK8, INPP5A, PPIAL4F, RAN, AJUBA, NAT14, DYNC2H1, ZNF416, SCARA5, MEF2C, SLC6A9, MLLT1,
WDR73, RNF38, NEIL3, CARD10, MIR646HG, BBC3, PRCD, BEND3, NLN, MBD2, LYSMD2, KRTAP10-6, SLC12A4, MAP7D1, RNF166, CTPS2, CNNM2, ACP5, FOXO3, ZNF384, PDLIM2, SURF1, GCM1, SOX10, NRN1,
COMMD3, VILL, MSH6, RBM23, FAM110B, CINP, UBAP2L, USP28, RBMY1D, CYB5R3, FBXW10B, NUDT1, NMD3, CCDC180, CTAG1A, MUC7, KIF3B, MB, LYVE1, CDKN1B, IRX4, PPIAL4D, PITPNA, DRAXIN, PON3,
TBX3, ZNF664, ADAM22, VPS52, LMX1B, GCKR, GSC, OPRL1, IFIH1, JHY, TRAPPC13, PTH2R, ATP1A3, EVI2B, ESRP1, DPP6, DQX1, GLE1, YTHDF1, MOCOS, KIDINS220, CARMIL1, CIAO2B, LRFN3, KCTD19,
ATP8A1, GCNT7, SH2D3C, U2SURP, VANGL1, MTRNR2L5, ZNF581, CAMKK1, HS3ST2, EBAG9, UBXN10, MAD2L2, ALOXE3, MT1A, C17orf67, VEGFB, FAM78A, NXF2, C22orf23, FOXN3, PNPLA7, PCSK6, VEZF1, FGFR1OP2, GGA3,
ZNF181, LPAR2, MRPL41, PGCKA1, STPG1, JUP, ZNF514, DXO, ALG11, MYO5C, GALNT10, PCOTH, MEF2D, AFAP1, OPTC, S1PR3, CYTH3, PDE6B, DCAF17, SOCS5, CCDC121, KIF20A, CHCHD6, DYSF, HNRNPF,
LOC100506581, ZNF35, SVEP1, FTSJ3, FAM178B, RIMBP2, CCHCR1, DVL2, ASXL1, PCDHA9, PRR34, SYN3, SLC35A4, MPST, C10orf105, GCAT, TWF2, B3GNT8, MOB2, SHISA9, PODXL, DTYMK, KCNE1, PIP4K2A, TMEM116,
HACD3, MAGEB18, ME3, TLK1, ZHX1-C8orf76, TADA2A, CARD19, PCBP4, PHPT1, DCTN3, RBPJ, PAG1, SNTB2, SCAMP4, SLC25A14, CRACDL, POMGNT1, ALX3, LRCH4, FBXO4, ZNF385D, REXO1, MAFF, DAZAP1, ZNF121,
RBM12, FOXG1, TCN1, CREBRF, RASAL1, TSPYL6, DHX16, ASCC1, LYPD3, LRRC58, DGAT2L6, CPNE8, NELFCD, IGF2BP3, CYP1A1, RBMY1E, IGFBP3, KLK6, ASPHD2, COL8A2, NAP1L3, COQ3, EBF4, RAB4B, DLL3,
CLN5, CAND1, TRIM21, LOC100131801, OCLM, AP4E1, TMEM167A, LRP2, IL4I1, ZNF263, DMRTA2, TXNDC16, MTMR10, CD302, ORMDL1, SLC29A3, RAD21L1, ZNF540, CNPPD1, SLC39A6, SPACA3, MATR3, ADRA2C, FAM133A, DDIT3,
NCAPG, B3GAT1, CMTR1, RCOR2, RPE, LRRC75B, KCNC3, GLIS1, GJB6, CR1L, GAD2, OTX1, TEX28, NFIL3, KLC4, ATP2A1, NPB, MRPL14, MYL10, FAM120A, KRTAP1-1, EVA1A, KLK1, U2AF1, LDB3,
THAP1, KEAP1, SYNC, XPO5, MMP2, TRAF5, TMEM63B, SUMO3, SLX4, TCIRG1, KIFC3, LOC645277, LOC642597, PANK1, ARHGEF37, MRGPRF, ZGLP1, SCARB2, KMT2E, TMEM187, TRIP12, FNDC4, ZNF414, KCNIP3, SLC6A4,
ANKFY1, UVRAG, KCTD7, NHERF1, NDUFA12, TBC1D1, GTF2IRD2, SNX13, FCGRT, FLYWCH2, SHISA2, PYGL, RAB40B, NFKBIZ, LYPD4, SPART, RELA, LRRC27, BCAR1, SGTB, ZNF12, TRPM2, IFT20, SLC25A23, RAP1A,
SMURF1, AP3D1, NAALADL2, CD207, ELOB, TCL1A, GBGT1, PPP2CB, ZSCAN31, CLCN3, PLGLB1, PRPF40B, PDE5A, SNX19, CXCR4, SPP2, FGR, CISD1, ARHGAP27, TBX15, SLC38A7, CDK5, MRPS12, HSD3B7, CAPN1,
RBM15, QPRT, GCSAML, SH3TC2, ELF1, MYO7A, WDR77, ITPKA, SIGLEC12, BEX3, HLF, NDUFA11, ZBTB4, PDSS1, COMMD5, PLEC, C2CD4C, RPL7, TDP2, BCL2L14, ANKRD6, SNAI3, EXOC2, DOCK1, HDAC10,
EYA4, BCL6B, AIRIM, KLHL17, PRAMEF13, SLC4A8, FRG1, HSPH1, SIRT5, TSPYL2, EEIG1, RBFOX2, SLITRK4, DDX41, EFNA1, DGLUCY, ZNF669, DENND5B, ADRA1D, GPS2, TESPA1, DPY19L2, CDC37, BICD1, LRP4,
SYN2, RETNLB, DLX4, SLC25A4, TLNRD1, ATP5ME, FCER1A, TTF1, CCL15, EGLN2, LIME1, NDST2, MTRNR2L1, ZMYM5, RP9, ANKRD33, NDUFAF7, CACNG1, ATP6V1E2, TMEM183BP, LIMK1, SH3KBP1, CXADR, PRDM6, QDPR,
TRPM1, ARMH1, PLXND1, HCN4, SMAD2, ADGRG5, ZSCAN21, KLHDC7B, FBXL15, NNAT, USP18, PLXNC1, SLC5A7, WIF1, EZR, TSPAN3, ANKS1B, IFIT3, NDUFA6, IKBKB, RARA, UFSP1, TP53, TSPY1, MAPK8IP1,
PPIAL4A, PKP1, MZT2A, NR3C1, DUSP6, IRAK1, ZDHHC5, ACTB, MNT, VPS29, ZDHHC9, PXYLP1, ERLIN2, CBX8, NR1I3, GABRA2, CCNL1, NFATC4, FAM50A, FBXO5, KICS2, UTP6, GANAB, TCERG1L, CAV3,
CHCHD1, SPIN1, ZNF343, THAP5, FAM217B, RUNDC3B, METTL2A, QTGAL, KIF11, CDC40, TAS1R1, SORBS2, RMDN2, ATP13A2, PTMA, CRY1, PFKL, GPR20, CACNB1, NLGN3, ITGA6, SLC8B1, CNOT7, SNAI2, PHETA1,
TRMT2A, PRIMA1, LOC388630, CPED1, PNMA2, PIP5KL1, TGDS, SUSD6, NRG3, CCDC144A, CDK13, C19orf12, ZNF821, RAD51AP2, STKLD1, CYGB, CAPN7, DGKQ, ZHX1, SDCBP2, FAM193A, DPH7, BMF, PGAM1, TRIP4,
GABBR2, DDHD2, CALCB, ZNF623, CNDP1, ADAMTSL5, SLC24A4, LRP1, FMNL1, PTH1R, RCVRN, FRMD8, TSR1, HES7, RGS10, BABAM1, MRPS18A, CCS, ZMYND12, PRKCSH, MAGI3, ADGRE5, SNTN, ZIM2, ALKBH5,
FXYD7, MED19, MROH7, TECR, FAM161B, IL37, MICU2, ALK, DNAH14, SDHA, SLC29A1, CES5A, NUDT17, HERPUD1, CIBAR1, M6PR, RARG, TSC1, GARIN4, PEX10, ZNF548, CPNE1, COPS8, LINC02913, KDM4B,
BARHL1, BRF1, GALC, PDRG1, GAD1, NT5DC2, RPS6KA2, WWC2, PPIA, CRYBB3, NUDT18, WWP2, AWAT2, MCF2L, SLC35G6, NUDCD3, DMTN, ZNF385A, EMC8, PHF11, SRCAP, CXCR6, TNNT2, GNB5, GINS1,
MDH1, SLC27A1, NCR2, USB1, CBX7, ADARB1, MRPL15, GON4L, MX2, SLC16A8, SIAH2, LTAP1, CCNA1, IKZF2, IQSEC1, HBM, AP2A2, FAM156B, FBXW10, LCT, ZNF26, GLB1L3, EIF2AK2, DMAP1, SLC14A2,
ANKRD53, NPTX1, KCNQ1, UQCC5, TTC21A, UNG, KRT31, IPO8, FABP3, BLVRA, FAM199X, THEM4, POU6F1, PI16, MFSD11, PTGR1, ABHD12B, NIPAL3, HSPG2, CDC25A, DDO, KCNH2, TRIM41, NLRP7, PALM2AKAP2,
PNPLA4, SLC2A1, TTR, DEK, DUSP7, KRT14, BRME1, PLAG1, CAMK2G, B4GALT1, IFT70B, ATP12A, TENT5A, MT1E, STRIP1, UBE2E1, RAB13, DKC1, SLC4A2, PITPNM1, OR11A1, TPST2, PTPRU, CA2, DPP8,
ID1, JPT1, PRAMEF1, HAAO, SLC2A2, SYT8, CDH23, RTN4IP1, SLC19A3, ZNF276, LMBRD2, SLC2A4, TRPC5, EPHB3, NUTM2A, MAGOHB, DIO2, KRTAP10-3, GIGYF2, TNNT3, NUTM2D, CEP170B, TMEM123, RTN1, CLCN1,
NRBF2, KIFC2, FBXO21, ZBTB37, SETBP1, PMP2, FCHSD1, MIDEAS, ZNF319, SH3BP2, SMAD3, H2AC11, TENM1, SLC39A4, BHLHA15, ATP6AP1L, TMEM45A, RAB33B, AVL9, PPWD1, MCFD2, H3-3A, MBOAT2, NOSTRIN, DRD1,
ESRRG, SOWAHA, LAX1, CYB561D2, PIGS, PITPNM2, CDCA8, DMRT3, SCP2D1, ZNF837, NDRG4, CCDC82, UCHL1, SRF, NAT8, SEPTIN5, CDAN1, UBE2B, E2F1, DNAJC15, MTIF3, PPP1R3B, MRPS2, RASGEF1C, ADRB1,
BLOC1S3, DMRTC2, SLC6A3, PSMG1, ISLR2, FHIP1B, CHKA, FGFR2, MAP7, CTAG1B, HTRA1, MYBPC3, RGR, TP53AIP1, CCDC87, NOL8, TSPAN4, RALGAPA2, LAMB3, KLHL27, PPIAL4C, IRX3, CIZ1, EDEM3, RETREG2,
ZNF597, CDIP1, FRMD4B, TMEM143, ADNP, CENPA, GATA6, UBE2C, SLC20A2, GNAL, XPO6, MANEAL, FREY1, UBTF, ZNF326, SEPTIN10, UPF3B, RBMY1B, COQ8A, ALPI, SMIM24, VCAN, ZEB1, NFASC, KREMEN2,
BRF2, COA6, PCDH7, GOLGA7, PRIM1, UBE2H, RAB11FIP1, AIMP2, GH2, FAXC, RPP38-DT, GSG1, CHRNB1, LCNL1, KIAA1549
